spermidine catabolic process
Danio rerio, Gene Ontology annotations

The chemical reactions and pathways resulting in the breakdown of spermidine, N-(3-aminopropyl)-1,4-diaminobutane.

Identifier: GO:0046203
Synonyms: spermidine breakdown; spermidine catabolism; spermidine degradation
Parent terms: is a polyamine catabolic process; is a spermidine metabolic process
Aspect: biological process
Evidence codes: IBA biological aspect of ancestor

Genes annotated directly (1):
- paox (polyamine oxidase): involved in, IBA
